microRNA set: telomere maintenance via telomere trimming (GO:0090737)
Species: Homo sapiens
Database: miEAA, GO Annotations indirect mature

microRNAs (49):
hsa-miR-574-5p hsa-miR-127-3p hsa-miR-6511a-5p hsa-miR-1910-3p hsa-miR-548an hsa-miR-190a-3p hsa-miR-4257 hsa-miR-132-3p hsa-miR-1262 hsa-miR-6075 hsa-miR-4673 hsa-miR-223-5p hsa-miR-511-3p hsa-miR-5580-3p hsa-miR-548h-3p hsa-miR-6748-5p hsa-miR-4692 hsa-miR-548ac hsa-miR-6736-5p hsa-miR-410-3p hsa-miR-548z hsa-miR-6867-5p hsa-miR-6769b-5p hsa-miR-6858-5p hsa-miR-4784
hsa-miR-4701-3p hsa-miR-1295b-5p hsa-miR-4514 hsa-miR-548ap-3p hsa-miR-6769a-5p hsa-miR-4710 hsa-miR-1912-3p hsa-miR-3150b-3p hsa-miR-548d-3p hsa-miR-215-5p hsa-miR-4689 hsa-miR-548aa hsa-miR-548t-3p hsa-miR-765 hsa-miR-6746-3p hsa-miR-4645-5p hsa-miR-6768-3p hsa-miR-4651 hsa-miR-6134 hsa-miR-192-5p hsa-miR-1277-5p hsa-miR-5011-5p hsa-miR-4484 hsa-miR-548bb-3p
